Organism: Saccharomyces cerevisiae
Source: YeastEnrichr library GO Molecular Function 2018
Set type: genes annotated to a Gene Ontology molecular function

Genes (30):
APC1, APC11, APC5, BSC5, BUL1, BUL2, CDC34, CDC4, CDC53, CUL3, DIA2, DOC1, HEL1, HRD1, HRT1, HUL5, ITT1, RAD18, RKR1, RSP5, SAN1, SKP1, SSL1, SSM4, TOM1,
TUL1, UBR1, UBR2, UFD2, YNR068C

Set: ubiquitin protein ligase activity (GO:0061630)
